Organism: Homo sapiens
Source: Enrichr library CellMarker 2024
Set type: marker genes of a cell type
Resource: http://bio-bigdata.hrbmu.edu.cn/CellMarker/

Genes (9):
IL23R KLRB1 ME1 NCR3 RORC SLC4A10 TLE1 TMIGD2 ZBTB16

Gene set: Mucosa-associated Invariant T (MAIT) Cell Undefined Human
